GO term: siRNA binding
Species: Rattus norvegicus
Database: Gene Ontology annotations
Description: Binding to a small interfering RNA, a 21-23 nucleotide RNA that is processed from double stranded RNA (dsRNA) by an RNAse enzyme.
Identifier: GO:0035197
Synonyms: small interfering RNA binding
Parent terms: is a regulatory RNA binding
Aspect: molecular function
Evidence codes: IBA biological aspect of ancestor; IEA electronic annotation; ISO sequence orthology; ISS sequence or structural similarity

Genes annotated directly (7):
- Dicer1 (dicer 1 ribonuclease III): enables, ISO
- Ago2 (argonaute RISC catalytic component 2): contributes to, ISO | enables, ISS; IEA; ISO
- Arb2a (ARB2 cotranscriptional regulator A): contributes to, IBA
- Prkra (protein activator of interferon induced protein kinase EIF2AK2): enables, IBA
- Mecp2 (methyl CpG binding protein 2): enables, ISO
- Tarbp2 (Tarbp2 subunit of RISC loading complex): enables, IEA; ISS; IBA; ISO
- Fmr1 (fragile X messenger ribonucleoprotein 1): enables, ISS; ISO

Genes annotated directly: enables, IEA; ISO (4):
- Dhx9 (DExH-box helicase 9)
- Mbd2 (methyl-CpG binding domain protein 2)
- Tlr9 (toll-like receptor 9)
- Tlr7 (toll-like receptor 7)
